# DELEQUAMINE

Organism: Homo sapiens
Source: Probes & Drugs

Targets (6):
- ADRA2A (adrenoceptor alpha 2A): biochemical pActivity 9.18
- ADRA1B (adrenoceptor alpha 1B): biochemical pActivity 4.99
- ADRA1A (adrenoceptor alpha 1A): biochemical pActivity 4.99
- ADRA1D (adrenoceptor alpha 1D): biochemical pActivity 4.99
- ADRA2B (adrenoceptor alpha 2B): biochemical pActivity 9.18
- ADRA2C (adrenoceptor alpha 2C): biochemical pActivity 9.18
